Organism: Escherichia coli K-12
Source: Gene Ontology annotations
Aspect: biological process
Evidence codes: IBA biological aspect of ancestor; IDA direct assay; IEA electronic annotation; IMP mutant phenotype; NAS non-traceable author statement

Genes annotated directly (6):
- narZ: involved in, NAS PMID:2139607; IEA
- narH: acts upstream of or within, IMP PMID:7047497 | involved in, IDA PMID:25976528; IEA
- narG: acts upstream of or within, IMP PMID:7047497 | involved in, IDA PMID:25976528; IEA
- narY: involved in, NAS PMID:2139607; IEA
- narV: involved in, NAS PMID:2139607; IBA
- narI: involved in, IDA PMID:25976528; IBA

Complexes and other annotated entities (2):
- Nitrate reductase A complex: involved in, IDA PMID:25976528
- Nitrate reductase Z complex: involved in, NAS PMID:2139607

Further genes annotated to more specific terms (12):
- narK
- narW
- rpoA (RNA polymerase subunit alpha)
- rpoN (RNA polymerase sigma factor RpoN)
- rpoZ (RNA polymerase subunit omega)
- narJ
- rpoC (RNA polymerase subunit beta')
- napA
- nrfA (cytochrome c552 nitrite reductase)
- rpoB (RNA polymerase subunit beta)
- nirB (nitrite reductase (NADH) large subunit)
- napB

GO term: nitrate metabolic process
The chemical reactions and pathways involving nitrates, inorganic or organic salts and esters of nitric acid.
Identifier: GO:0042126
Synonyms: nitrate metabolism
Parent terms: is a oxoacid metabolic process; is a reactive nitrogen species metabolic process
Child terms with annotated genes: nitrate assimilation (11); nitrate catabolic process (1)
